# bladder neoplasm

Organism: Homo sapiens
Source: Harmonizome dataset HPO Gene-Disease Associations
Set type: phenotype
Association: gene-phenotype associations by mapping disease genes to disease phenotypes
Measurement: association by data aggregation

The presence of a neoplasm of the urinary bladder. (Human Phenotype Ontology, HP_0009725)

Genes (24):
AXIN2, TP53, EP300, HRAS, PIK3CA, FLCN, MCC, PTPN12, DCC, BAX, ATP7A, CTNNB1, PTEN, RAD54B, PDGFRL, NRAS, RB1, AKT1, APC, PTPRJ, KRAS, FGFR3, MLH3, BUB1B

Link: http://compbio.charite.de/hpoweb/showterm?id=HP:0009725
